# Thra

Organism: Mus musculus
Source: miEAA, TransmiR Transcription factors precursor

microRNAs (2):
mmu-mir-133a-1, mmu-mir-1a-2
